GO term: peptidyl-prolyl cis-trans isomerase activity
Species: Arabidopsis thaliana
Database: Gene Ontology annotations
Description: Catalysis of the reaction: peptidyl-proline (omega=180) = peptidyl-proline (omega=0).
Identifier: GO:0003755
Synonyms: cis-trans proline isomerase activity
Parent terms: is a cis-trans isomerase activity; is a catalytic activity, acting on a protein
Aspect: molecular function
Evidence codes: EXP inferred from experiment; IBA biological aspect of ancestor; IDA direct assay; IEA electronic annotation; IMP mutant phenotype; ISS sequence or structural similarity

Genes annotated directly (16):
- AT3G60370 (FKBP-like peptidyl-prolyl cis-trans isomerase family protein): enables, IDA PMID:16894144; IEA; IBA
- AT5G35100 (Cyclophilin-like peptidyl-prolyl cis-trans isomerase family protein): enables, IDA PMID:35199452; IEA
- CYP5 (cyclophilin 5): enables, IDA PMID:10715321; IEA; IBA
- CYP71 (cyclophilin71): enables, IDA PMID:33098102; IEA; IBA
- FKBP13 (FK506-binding protein 13): enables, IDA PMID:19717822; IEA; IBA
- FKBP15-2 (FK506- and rapamycin-binding protein 15 kD-2): enables, IMP PMID:29864524; IEA; IBA
- FKBP53 (FK506 BINDING PROTEIN 53): enables, IDA PMID:31807785; IEA; IBA
- PIN1AT (peptidylprolyl cis/trans isomerase, NIMA-interacting 1): enables, IDA PMID:20129060; IDA PMID:26791759; IEA; IBA
- Pnsl5 (cyclophilin 20-2): enables, IMP PMID:16765949; EXP PMID:23897924; IEA; IBA
- ROC1 (rotamase CYP 1): enables, IEA; IBA; ISS PMID:9426607
- ROC2 (rotamase cyclophilin 2): enables, IEA; IBA; ISS PMID:9426607
- ROC3 (rotamase CYP 3): enables, IEA; ISS; IBA; ISS PMID:9426607
- ROC4 (rotamase CYP 4): enables, IDA PMID:16928193; IDA PMID:8132503; IEA; IBA
- ROC5 (rotamase cyclophilin 5): enables, IEA; IBA; ISS PMID:9426607
- SQN (peptidyl-prolyl cis-trans isomerase / cyclophilin-40 (CYP40) / rotamase): enables, IEA; IBA; ISS PMID:11264535
- TWD1 (FKBP-type peptidyl-prolyl cis-trans isomerase family protein): enables, ISS PMID:12410806

Genes annotated directly: enables, IEA; IBA (24):
ROF1 AT3G55920 FKBP12 AT4G32420 AT2G21130 AT3G63400 AT5G55220 FKBP15-1 AT3G10060 AT4G34960 AT2G43560 PAS1 CYP38 AT2G38730 AT3G55520 AT2G36130 AT5G19370 AT3G22920 AT3G12340 ROC7 AT4G26555 AT5G05420 AT1G01940 AT5G48570

Genes annotated directly: enables, IEA (20):
- AT2G47320 (Cyclophilin-like peptidyl-prolyl cis-trans isomerase family protein)
- PUB49 (plant U-box 49)
- AT1G73655 (FKBP-like peptidyl-prolyl cis-trans isomerase family protein)
- AT3G66654 (Cyclophilin-like peptidyl-prolyl cis-trans isomerase family protein)
- AT4G08960 (phosphotyrosyl phosphatase activator (PTPA) family protein)
- PnsL4 (FK506-binding protein 16-2)
- AT1G74070 (Cyclophilin-like peptidyl-prolyl cis-trans isomerase family protein)
- AT4G33060 (Cyclophilin-like peptidyl-prolyl cis-trans isomerase family protein)
- CYP59 (cyclophilin 59)
- AT1G26550 (FKBP-like peptidyl-prolyl cis-trans isomerase family protein)
- AT4G17070 (peptidyl-prolyl cis-trans isomerase)
- AT5G13410 (FKBP-like peptidyl-prolyl cis-trans isomerase family protein)
- AT1G20810 (FKBP-like peptidyl-prolyl cis-trans isomerase family protein)
- HEN1 (double-stranded RNA binding protein-related / DsRBD protein-like protein)
- AT3G15520 (Cyclophilin-like peptidyl-prolyl cis-trans isomerase family protein)
- AT4G19830 (FKBP-like peptidyl-prolyl cis-trans isomerase family protein)
- AT1G26940 (Cyclophilin-like peptidyl-prolyl cis-trans isomerase family protein)
- AT1G18170 (FKBP-like peptidyl-prolyl cis-trans isomerase family protein)
- TPR6 (Tetratricopeptide repeat (TPR)-like superfamily protein)
- AT2G30695 (bacterial trigger factor)

Shown not to apply (1):
- TWD1 : enables, IDA PMID:12410806
